Organism: Mus musculus
Source: miEAA, miRTarBase mature

microRNAs (3):
- mmu-miR-19b-3p
- mmu-miR-340-5p
- mmu-miR-15a-5p

microRNA set: Rnf111
